Organism: Homo sapiens
Source: ChEA3 tissue library, retina
Content: genes co-expressed with the factor in samples of this tissue

Co-expressed genes (300):
NRP1, GALNT7, ITGA2, SHISA2, CDC42EP3, ASAP2, CMTM6, NR2F1, IL7, VEGFC, LRRC66, TMEM263, PCDHGC5, IPO8, MAST4, ANTXR2, PKD2, ZDHHC20, DOCK1, SIX1, RUNX2, GPSM3, FAP, DNAJC13, GATA3,
TSLP, MTMR11, PCDHGA11, WASHC4, VCAN, APPL2, COL13A1, UBLCP1, FMNL3, ELL2, ARL4C, IFNA1, TICAM2, GLT8D2, CCND1, MCUB, MMP16, APAF1, PRR16, CCNJL, NMU, RAB27B, BCL10, CASP6, ELK3,
PAK2, HHIP, RP11-8H2.1, CAMK1G, LPCAT2, PTPN12, NKX3-2, KCNK2, PCNPP1, SH3GLB1, PRSS23, AC013264.1, SNRPEP4, EDEM1, CD44, BIRC2, STX2, RSPO3, STK17A, MMP2, SLC22A4, SEPTIN11, RAPGEF6, CLMP, HIF1A,
NAV1, AMD1P3, WDR36, PCNPP3, KIAA1549L, RASSF9, SPOCK1, TRDC, FTH1P15, CASP1, PCDHB14, TMEM65, INHBA, IFNWP19, RAB10, YWHABP2, BGLAP, VSIG10, EXTL2, SMC4, CUL2, SPATA9, CAV1, LRP12, FRMD4A,
DNMBP, RAET1K, CDK2AP1, ITGB1, PPP3CA, VIM, DCBLD1, HTATSF1P2, RP11-100G15.7, SPTLC1P1, IKBKE, LXN, SHOX2, SH3RF3, FXYD5, AHRR, SYNJ2, RAB3B, SPRED1, SEC24D, CSNK1G3, AC234582.2, RPAP3, RIN1, TMEM44,
PCDHB8, UBA7, DNAJC25-GNG10, UCN2, PTPN22, SRPX, METAP1, CREB3L1, GBP3, CDH13, PDLIM1P4, CD58, ATP8B2, RASA3, TMEM131L, GPAM, ERGIC2, TMOD3, SVIL2P, REST, NECTIN3, DCBLD2, KIF20A, ADAM10, FAM114A1,
POGLUT3, TEAD1, ACTR2, ZNF603P, ZCCHC24, IGFBP1, CSF1, FCHO2, FOXM1, CALHM2, STK38, ZFC3H1, HERC4, PXK, RP13-128O4.3, RBM44, SGPL1, NRGN, NBN, TRERF1, STK17B, PML, TM4SF1, ACTR3, TMX3,
SMCO2, UBA6, FOXD1, BMAL2, PHLDA1, SLC20A1, MYBL1, MBOAT1, SVIL, FAM107B, CFL1, SPATS2, SNX7, RP11-435F17.3, ZMIZ1, PRR5L, MOB1B, ANO10, GAS2L3, OSBPL3, NR2F2, GLIPR1, PPFIBP1, SRSF9, SH2B3,
PTPRK, ERLIN1, PRKCI, SPRED2, LUZP1, PTGES3P1, RARG, ADGRL4, AC093724.2, LRRC17, PCDHGA1, MOXD1, RP11-373E16.1, FAM86DP, GLIS1, SUGT1P1, CFAP45, SFRP1, GPD2, RP11-550F7.1, PANX1, HEXIM1, CMKLR1, ALG1L6P, MOB1A,
CCDC71L, SRGAP2B, RDX, LINC03124, CKAP4, RP11-631M6.2, MAP4K4, GPR161, AP3S1, SGCB, TMEM181, TNS2, RP11-603J24.9, CCAR1, TPM4, ADAMTS6, FAM111A, PPP1R18, IKBIP, CCDC50, SH3BP4, MAGEC3, IFNE, TEP1, STAT6,
TWIST2, PARP4, FHIP2A, CUL4B, SH2D1B, ZNF703, LIX1L, SYCE2, PTPRE, GINS4, FAM20C, NAP1L1, TGM2, RECQL, GZMA, ETV5, PCDHB10, RP11-761N21.2, AIDA, PLAT, ECM1, IFNA8, SEMA3D, CAPN2, IGF2BP3,
G3BP1, VTI1A, SMAD5, TULP3, RPS26P31, TAGLN2P1, NMT2, ERAP1, HGSNAT, SEPTIN10, SRPX2, MYOF, CCNYL1, GIT2, SKA3, LIMS1, BNC2, KCTD10, LRRFIP1, CRIPT, TLR4, FHL3, MLLT3, MAP4K5, PCDHB9

Transcription factor: ETV1 (ETS variant transcription factor 1)
